sulfur compound metabolic process
Saccharomyces cerevisiae S288C, Gene Ontology annotations

The chemical reactions and pathways involving the nonmetallic element sulfur or compounds that contain sulfur, such as the amino acids methionine and cysteine or the tripeptide glutathione.

Identifier: GO:0006790
Synonyms: sulfur metabolism; sulphur metabolic process; sulphur metabolism
Parent terms: is a metabolic process
Child terms with annotated genes: sulfur amino acid metabolic process (44); sulfate assimilation (11); acyl-CoA metabolic process (22); glutathione metabolic process (23); biotin metabolic process (8); lipoate metabolic process (2); coenzyme A metabolic process (15); dodecyl sulfate metabolic process (1); alkanesulfonate metabolic process (1); thiamine-containing compound metabolic process (14); sulfur compound biosynthetic process (82); sulfur compound catabolic process (18); S-adenosylmethionine metabolic process (11); 3'-phosphoadenosine 5'-phosphosulfate metabolic process (2); thiazole metabolic process (1); hydrogen sulfide metabolic process (6)
Aspect: biological process
Evidence codes: IDA direct assay; IEA electronic annotation; IMP mutant phenotype

Genes annotated directly (6):
- IRC7 (cysteine-S-conjugate beta-lyase IRC7): involved in, IDA PMID:21569935; IMP PMID:21569935
- RDL2 (thiosulfate sulfurtransferase RDL2): involved in, IDA PMID:30217845
- RDL1 (thiosulfate sulfurtransferase RDL1): involved in, IDA PMID:30217845
- YLR125W (uncharacterized protein): involved in, IMP PMID:38124683
- HSU1 (cystathionine gamma-synthase): involved in, IMP PMID:36379252
- STR2 (cystathionine gamma-synthase): involved in, IMP PMID:10821189

Genes annotated directly: involved in, IEA (4):
- MET16 (phosphoadenylyl-sulfate reductase (thioredoxin))
- MET22 (3'(2'),5'-bisphosphate nucleotidase)
- MET3 (sulfate adenylyltransferase)
- STR3 (cystathionine beta-lyase STR3)

Further genes annotated to more specific terms (125):
ACC1, ACP1, ACS1, ACS2, ADI1, ALD2, ARO10, ARO8, ARO9, BAT1, BAT2, BDS1, BIO1, BIO2, BIO3, BIO4, BIO5, BIO6, CAB1, CAB2, CAB3, CAB4, CAB5, CIT1, CYS3,
CYS4, DUG1, DUG2, DUG3, ECM31, ECM38, ECM4, ERC1, ERG12, ERG13, ERG8, FAA1, FAA3, FAA4, FMS1, GCG1, GLO1, GLR1, GPX1, GPX2, GRX2, GSH1, GSH2, GTO1, GTO3,
GTT1, GTT2, HFA1, HMG1, HMG2, HOM2, HOM3, HOM6, HYR1, ISA1, ISA2, JLP1, LAP3, LAT1, LIP5, LPD1, LSC1, LSC2, MCY1, MDE1, MET1, MET10, MET12, MET13, MET14,
MET17, MET2, MET4, MET5, MET6, MET7, MET8, MEU1, MHT1, MRI1, MVD1, OXP1, PAN5, PAN6, PCD1, PDA1, PDB1, PDX1, PET18, PHO3, SAH1, SAM1, SAM2, SAM4, SCS3,
SIS2, SNZ2, SNZ3, SPE2, SPE3, SPE4, TES1, THI11, THI12, THI13, THI20, THI21, THI22, THI4, THI5, THI6, THI80, TRX2, UTR4, VHS3, YCF1, YFH1, YFT2, YHR112C, YML082W
